Autosomal recessive inheritance (part 5 of 9)
Homo sapiens, Human Phenotype Ontology gene annotations

A mode of inheritance that is observed for traits related to a gene encoded on one of the autosomes (i.e., the human chromosomes 1-22) in which a trait manifests in individuals with two pathogenic alleles, either homozygotes (two copies of the same mutant allele) or compound heterozygotes (whereby each copy of a gene has a distinct mutant allele).

Identifier: HP:0000007
Synonyms: Autosomal recessive; biallelic_autosomal
Parent terms: is a Mendelian inheritance

Genes with this phenotype in their diseases, continued:
- ALAD: porphyria due to ALA dehydratase deficiency (OMIM:612740)
- MGAT2: MGAT2-congenital disorder of glycosylation (OMIM:212066)
- CRAT: neurodegeneration with brain iron accumulation 8 (OMIM:617917)
- NFASC: neurodevelopmental disorder with central and peripheral motor dysfunction (OMIM:618356)
- MTHFR: homocystinuria due to methylene tetrahydrofolate reductase deficiency (OMIM:236250); Folate-Sensitive Neural Tube Defects (OMIM:601634)
- TMIE (transmembrane inner ear): autosomal recessive nonsyndromic hearing loss 6 (OMIM:600971)
- KICS2: autosomal recessive intellectual developmental disorder 83 (OMIM:621100)
- WDR1: periodic fever, immunodeficiency, and thrombocytopenia syndrome (OMIM:150550)
- EMP2: nephrotic syndrome, type 10 (OMIM:615861)
- AGK (acylglycerol kinase): cataract 38 (OMIM:614691); Sengers syndrome (OMIM:212350)
- PIK3CD: Roifman-Chitayat Syndrome (OMIM:613328); immunodeficiency 14b, autosomal recessive (OMIM:619281)
- TAF4B (TATA-box binding protein associated factor 4b): spermatogenic failure 13 (OMIM:615841)
- VPS50: neurodevelopmental disorder with microcephaly, seizures, and neonatal cholestasis (OMIM:619685)
- DNAH2: spermatogenic failure 45 (OMIM:619094)
- RD3: Leber congenital amaurosis 12 (OMIM:610612)
- CTC1: cerebroretinal microangiopathy with calcifications and cysts 1 (OMIM:612199)
- ADAR: Aicardi-Goutieres syndrome 6 (OMIM:615010)
- PARS2: developmental and epileptic encephalopathy, 75 (OMIM:618437)
- CFAP418: cone-rod dystrophy 16 (OMIM:614500); retinitis pigmentosa (OMIM:268000); bardet-biedl syndrome 21 (OMIM:617406)
- WNT10B: split hand-foot malformation 6 (OMIM:225300)
- ATP2A1: Brody myopathy (OMIM:601003)
- PDXK: neuropathy, hereditary motor and sensory, type VIc, with optic atrophy (OMIM:618511)
- PLEKHM1: autosomal recessive osteopetrosis 6 (OMIM:611497)
- RFWD3: Fanconi anemia, complementation group W (OMIM:617784)
- TNIK: intellectual developmental disorder, autosomal recessive 54 (OMIM:617028)
- MYO15A: autosomal recessive nonsyndromic hearing loss 3 (OMIM:600316)
- PPP1R13L: arrhythmogenic cardiomyopathy with variable ectodermal abnormalities (OMIM:620519)
- MANF: diabetes, deafness, developmental delay, and short stature syndrome (OMIM:620651)
- TNFRSF11B: juvenile Paget disease (OMIM:239000)
- CPAP: microcephaly 6, primary, autosomal recessive (OMIM:608393); Seckel syndrome 4 (OMIM:613676)
- MYO3A: autosomal recessive nonsyndromic hearing loss 30 (OMIM:607101)
- DNM1: developmental and epileptic encephalopathy, 31B (OMIM:620352)
- FANCE (FA complementation group E): Fanconi anemia complementation group E (OMIM:600901)
- LAMA5: nephrotic syndrome, IIa 26 (OMIM:620049); bent bone dysplasia syndrome 2 (OMIM:620076)
- FKBP14 (FKBP prolyl isomerase 14): Ehlers-Danlos syndrome, kyphoscoliotic type, 2 (OMIM:614557)
- KPTN: macrocephaly-developmental delay syndrome (OMIM:615637)
- FERMT3: leukocyte adhesion deficiency 3 (OMIM:612840)
- ASPNAT: N-acetylaspartate deficiency (OMIM:614063)
- TEKT3: spermatogenic failure 81 (OMIM:620277)
- FGFR1: hypogonadotropic hypogonadism 7 with or without anosmia (OMIM:146110)
- MLC1: megalencephalic leukoencephalopathy with subcortical cysts 1 (OMIM:604004)
- SDR9C7: ichthyosis, congenital, autosomal recessive 13 (OMIM:617574)
- WNT2B: diarrhea 9 (OMIM:618168)
- YME1L1: optic atrophy 11 (OMIM:617302)
- ASL (argininosuccinate lyase): argininosuccinic aciduria (OMIM:207900)
- AFG2A: microcephaly-intellectual disability-sensorineural hearing loss-epilepsy-abnormal muscle tone syndrome (OMIM:616577)
- TNNI3: dilated cardiomyopathy 2A (OMIM:611880)
- BBS4: Bardet-Biedl syndrome 4 (OMIM:615982)
- PDE6C: cone dystrophy 4 (OMIM:613093)
- CA12: isolated hyperchlorhidrosis (OMIM:143860)
- COG1: COG1-congenital disorder of glycosylation (OMIM:611209)
- DNAH12: spermatogenic failure 100 (OMIM:621209)
- PMPCA: autosomal recessive spinocerebellar ataxia 2 (OMIM:213200)
- NKX2-6: conotruncal heart malformations (OMIM:217095)
- ETFA: multiple acyl-CoA dehydrogenase deficiency (OMIM:231680)
- ABCA4: severe early-childhood-onset retinal dystrophy (OMIM:248200, 20/20); cone-rod dystrophy 3 (OMIM:604116); retinitis pigmentosa 19 (OMIM:601718)
- FKBP6: spermatogenic failure 77 (OMIM:620103)
- IYD: thyroid dyshormonogenesis 4 (OMIM:274800)
- POLH: xeroderma pigmentosum variant type (OMIM:278750)
- SIL1: Marinesco-Sjogren syndrome (OMIM:248800)
- IQCE: polydactyly, postaxial, type a7 (OMIM:617642)
- PC: pyruvate carboxylase deficiency disease (OMIM:266150)
- ARMC2: spermatogenic failure 38 (OMIM:618433)
- ITGB6: amelogenesis imperfecta type 1H (OMIM:616221)
- ALDH3A2: Sjogren-Larsson syndrome (OMIM:270200)
- PXDN: anterior segment dysgenesis 7 (OMIM:269400)
- FCN3: immunodeficiency due to ficolin3 deficiency (OMIM:613860)
- PSMB1 (proteasome 20S subunit beta 1): neurodevelopmental disorder with microcephaly, hypotonia, and absent language (OMIM:620038)
- REC114 (REC114 meiotic recombination protein): oocyte maturation defect 10 (OMIM:619176)
- AMN: Imerslund-Grasbeck syndrome type 2 (OMIM:618882)
- PKDCC: rhizomelic limb shortening with dysmorphic features (OMIM:618821)
- LRPPRC: congenital lactic acidosis, Saguenay-Lac-Saint-Jean type (OMIM:220111)
- LIAS: lipoic acid synthetase deficiency (OMIM:614462)
- ADCY3: body mass index quantitative trait locus 19 (OMIM:617885)
- SLC34A3: hereditary hypophosphatemic rickets with hypercalciuria (OMIM:241530)
- FLNB: spondylocarpotarsal synostosis syndrome (OMIM:272460)
- SLC39A13: Ehlers-Danlos syndrome, spondylodysplastic type, 3 (OMIM:612350)
- PMFBP1: spermatogenic failure 31 (OMIM:618112)
- SPTBN2: autosomal recessive spinocerebellar ataxia 14 (OMIM:615386)
- ATP6V1B1: renal tubular acidosis, distal, 2, with progressive sensorineural hearing loss (OMIM:267300)
- SNUPN: muscular dystrophy, limb-girdle, autosomal recessive 29 (OMIM:620793)
- TPM3: congenital myopathy 4B, autosomal recessive (OMIM:609284); congenital myopathy 4A, autosomal dominant (OMIM:255310)
- TWIST2: focal facial dermal dysplasia type III (OMIM:227260)
- PIGS: glycosylphosphatidylinositol biosynthesis defect 18 (OMIM:618143)
- GDF5: acromesomelic dysplasia, Hunter-Thompson type (OMIM:201250); acromesomelic dysplasia 2A (OMIM:200700); brachydactyly type A1C (OMIM:615072); 1 more
- NDUFAF2: mitochondrial complex I deficiency, nuclear type 10 (OMIM:618233)
- NDUFV2: mitochondrial complex I deficiency, nuclear type 7 (OMIM:618229)
- ERCC5: cerebrooculofacioskeletal syndrome 3 (OMIM:616570); xeroderma pigmentosum group G (OMIM:278780)
- IRF8: immunodeficiency 32B (OMIM:226990)
- HPS4: Hermansky-Pudlak syndrome 4 (OMIM:614073)
- NAA20: intellectual developmental disorder, autosomal recessive 73 (OMIM:619717)
- TMEM38B: osteogenesis imperfecta type 14 (OMIM:615066)
- WNT4: SERKAL syndrome (OMIM:611812)
- GJA1: craniometaphyseal dysplasia, autosomal recessive (OMIM:218400); oculodentodigital dysplasia, autosomal recessive (OMIM:257850)
- HAAO: vertebral, cardiac, renal, and limb defects syndrome 1 (OMIM:617660)
- MCM3AP: peripheral neuropathy, autosomal recessive, with or without impaired intellectual development (OMIM:618124)
- NRL: enhanced S-cone syndrome 2 (OMIM:621371)
- ACTL6B: developmental and epileptic encephalopathy, 76 (OMIM:618468)
- CDK6: microcephaly 12, primary, autosomal recessive (OMIM:616080)
- COQ5: coenzyme q10 deficiency, primary, 9 (OMIM:619028)
- ARPC5: immunodeficiency 113 with autoimmunity and autoinflammation (OMIM:620565)
- MYO1H: central hypoventilation syndrome, congenital, 2, and autonomic dysfunction (OMIM:619482)
- RNASEH1 (ribonuclease H1): progressive external ophthalmoplegia with mitochondrial DNA deletions, autosomal recessive 2 (OMIM:616479)
- LBR (lamin B receptor): Greenberg dysplasia (OMIM:215140); regressive spondylometaphyseal dysplasia (OMIM:618019)
- ISCA2: multiple mitochondrial dysfunctions syndrome 4 (OMIM:616370)
- CBX2: 46,XY sex reversal 5 (OMIM:613080)
- CD3E: immunodeficiency 18 (OMIM:615615)
- MGME1: mitochondrial DNA depletion syndrome 11 (OMIM:615084)
- LAMC2: junctional epidermolysis bullosa Herlitz type (OMIM:226700); epidermolysis bullosa, junctional 3A, intermediate (OMIM:619785); epidermolysis bullosa, junctional 3B, severe (OMIM:619786)
- ZNF141: polydactyly, postaxial, type A6 (OMIM:615226)
- FTL: L-ferritin deficiency (OMIM:615604)
- HYLS1: hydrolethalus syndrome 1 (OMIM:236680)
- POLR3GL: short stature, oligodontia, dysmorphic facies, and motor delay (OMIM:619234)
- CABP4: cone-rod synaptic disorder, congenital nonprogressive (OMIM:610427)
- PIGP: developmental and epileptic encephalopathy, 55 (OMIM:617599)
- CHRNB1: congenital myasthenic syndrome 2C (OMIM:616314)
- PLK4 (polo like kinase 4): microcephaly and chorioretinopathy 2 (OMIM:616171)
- GDAP2 (ganglioside induced differentiation associated protein 2): spinocerebellar ataxia, autosomal recessive 27 (OMIM:618369)
- ATP5F1D: mitochondrial complex V (ATP synthase) deficiency, nuclear type 5 (OMIM:618120)
- TXNDC15: meckel syndrome 14 (OMIM:619879)
- IFT54: Senior-Loken syndrome 9 (OMIM:616629)
- RHCE: Rh-Null Disease, Amorph Type (OMIM:617970)
- CP: aceruloplasminemia (OMIM:604290)
- TMEM107: orofaciodigital syndrome 16 (OMIM:617563); Meckel syndrome 13 (OMIM:617562)
- DPH2 (diphthamide biosynthesis 2): developmental delay with short stature, dysmorphic facial features, and sparse hair 2 (OMIM:620062)
- TTC29: spermatogenic failure 42 (OMIM:618745)
- NSUN2: intellectual developmental disorder, autosomal recessive 5 (OMIM:611091)
- POLG2: mitochondrial dna depletion syndrome 16B (neuroophthalmic type) (OMIM:619425); mitochondrial DNA depletion syndrome 16 (hepatic type) (OMIM:618528)
- AFG2B: neurodevelopmental disorder with hearing loss and spasticity (OMIM:619616); hearing loss, autosomal recessive 119 (OMIM:619615)
- GINS1: combined immunodeficiency due to GINS1 deficiency (OMIM:617827)
- UGP2: developmental and epileptic encephalopathy, 83 (OMIM:618744)
- ANOS1: hypogonadotropic hypogonadism 7 with or without anosmia (OMIM:146110)
- GPD1: transient infantile hypertriglyceridemia and hepatosteatosis (OMIM:614480)
- SERPINB6: autosomal recessive nonsyndromic hearing loss 91 (OMIM:613453)
- COL3A1: polymicrogyria with or without vascular-type Ehlers-Danlos syndrome (OMIM:618343)
- ZNF469: brittle cornea syndrome 1 (OMIM:229200)
- XPA: xeroderma pigmentosum group A (OMIM:278700)
- EARS2: leukoencephalopathy-thalamus and brainstem anomalies-high lactate syndrome (OMIM:614924)
- EXPH5: epidermolysis bullosa simplex 4, localized or generalized intermediate, autosomal recessive (OMIM:615028)
- LCAT: Norum disease (OMIM:245900); fish eye disease (OMIM:136120)
- GNB3: congenital stationary night blindness 1H (OMIM:617024)
- EXOC6B: spondyloepimetaphyseal dysplasia with joint laxity, type 3 (OMIM:618395)
- PADI6: preimplantation embryonic lethality 2 (OMIM:617234)
- SFXN4: growth and developmental delay-hypotonia-vision impairment-lactic acidosis syndrome (OMIM:615578)
- TONSL: spondyloepimetaphyseal dysplasia, sponastrime type (OMIM:271510)
- IVD (isovaleryl-CoA dehydrogenase): isovaleric acidemia (OMIM:243500)
- DYNC2I1: short-rib thoracic dysplasia 8 with or without polydactyly (OMIM:615503)
- CWF19L1: autosomal recessive spinocerebellar ataxia 17 (OMIM:616127)
- CSGALNACT1: skeletal dysplasia, mild, with joint laxity and advanced bone age (OMIM:618870)
- SLC38A8: foveal hypoplasia - optic nerve decussation defect - anterior segment dysgenesis syndrome (OMIM:609218)
- MME: Charcot-Marie-Tooth disease axonal type 2T (OMIM:617017)
- GALK1: galactokinase deficiency (OMIM:230200)
- KDM5B: intellectual developmental disorder, autosomal recessive 65 (OMIM:618109)
- TMEM138 (transmembrane protein 138): Joubert syndrome 16 (OMIM:614465)
- AK2: reticular dysgenesis (OMIM:267500)
- HKDC1: retinitis pigmentosa 92 (OMIM:619614)
- SLC26A3: congenital secretory chloride diarrhea 1 (OMIM:214700)
- DSG4: hypotrichosis 6 (OMIM:607903)
- ORC6 (origin recognition complex subunit 6): Meier-Gorlin syndrome 3 (OMIM:613803)
- TCTN2: Meckel syndrome 8 (OMIM:613885); Joubert syndrome 24 (OMIM:616654)
- FLG2: peeling skin syndrome 6 (OMIM:618084)
- F5: Budd-Chiari syndrome (OMIM:600880); congenital factor V deficiency (OMIM:227400)
- SPARC: osteogenesis imperfecta type 17 (OMIM:616507)
- LAT: severe combined immunodeficiency due to LAT deficiency (OMIM:617514)
- NUP107: Galloway-Mowat syndrome 7 (OMIM:618348); ovarian dysgenesis 6 (OMIM:618078); nephrotic syndrome, type 11 (OMIM:616730)
- TRMT5: combined oxidative phosphorylation defect type 26 (OMIM:616539)
- OTOA: autosomal recessive nonsyndromic hearing loss 22 (OMIM:607039)
- POMK: muscular dystrophy-dystroglycanopathy (congenital with brain and eye anomalies), type a, 12 (OMIM:615249); muscular dystrophy-dystroglycanopathy type C12 (OMIM:616094)
- VPS35L: Ritscher-Schinzel syndrome 3 (OMIM:619135)
- WBP4: NEURODEVELOPMENTAL DISORDER WITH HYPOTONIA, FEEDING DIFFICULTIES, FACIAL DYSMORPHISM, AND BRAIN ABNORMALITIES (OMIM:620852)
- VMA12: TMEM199-CDG (OMIM:616829)
- VPS53: pontocerebellar hypoplasia type 2E (OMIM:615851)
- UGDH: developmental and epileptic encephalopathy, 84 (OMIM:618792)
- NHP2: dyskeratosis congenita, autosomal recessive 1 (OMIM:224230); dyskeratosis congenita, autosomal recessive 2 (OMIM:613987)
- BRWD1: ciliary dyskinesia, primary, 51 (OMIM:620438)
- EPRS1: leukodystrophy, hypomyelinating, 15 (OMIM:617951)
- MAP3K20: myopathy, centronuclear, 6, with fiber-type disproportion (OMIM:617760); split-foot malformation-mesoaxial polydactyly syndrome (OMIM:616890)
- SLC3A1: cystinuria (OMIM:220100)
- MOV10L1 (Mov10 like RNA helicase 1): spermatogenic failure 73 (OMIM:619878)
- ADCY5: Dyskinesia with Orofacial Involvement, Autosomal Recessive (OMIM:619647); neurodevelopmental disorder with hyperkinetic movements and dyskinesia (OMIM:619651)
- C8B: type II complement component 8 deficiency (OMIM:613789)
- MRPS14: combined oxidative phosphorylation deficiency 38 (OMIM:618378)
- DDB2: xeroderma pigmentosum group E (OMIM:278740)
- YRDC: Galloway-Mowat syndrome 10 (OMIM:619609)
- DDOST: DDOST-congenital disorder of glycosylation (OMIM:614507)
- FGF8: hypogonadotropic hypogonadism 7 with or without anosmia (OMIM:146110)
- GRM6: congenital stationary night blindness 1B (OMIM:257270)
- PTCD3: combined oxidative phosphorylation deficiency 51 (OMIM:619057)
- CUL7: 3M syndrome 1 (OMIM:273750)
- F12: congenital factor XII deficiency (OMIM:234000)
- LTBP1: cutis laxa, autosomal recessive, type 2E (OMIM:619451)
- LHCGR: Leydig cell hypoplasia, type 1 (OMIM:238320)
- MTMR2: Charcot-Marie-Tooth disease type 4B1 (OMIM:601382)
- GYS1 (glycogen synthase 1): glycogen storage disease due to muscle and heart glycogen synthase deficiency (OMIM:611556)
- XDH: xanthinuria type I (OMIM:278300)
- GTPBP2: Jaberi-Elahi syndrome (OMIM:617988)
- CRYAA: cataract 9 multiple types (OMIM:604219)
- PRSS12 (serine protease 12): intellectual developmental disorder, autosomal recessive 1 (OMIM:249500)
- TRPM1: congenital stationary night blindness 1C (OMIM:613216)
- MC1R: oculocutaneous albinism type 2 (OMIM:203200); SKIN/HAIR/EYE PIGMENTATION, VARIATION IN, 2 (OMIM:266300)
- MYO6: autosomal recessive nonsyndromic hearing loss 37 (OMIM:607821)
- TAMM41: combined oxidative phosphorylation deficiency 56 (OMIM:620139)
- FBXO22: Tayoun-Maawali syndrome (OMIM:621184)
- MAB21L1: cerebellar, ocular, craniofacial, and genital syndrome (OMIM:618479)
- CFAP91: spermatogenic failure 51 (OMIM:619177)
- ALDOB: hereditary fructose intolerance (OMIM:229600)
- GALT: classic galactosemia (OMIM:230400)
- SLX4: Fanconi anemia complementation group P (OMIM:613951)
- NUP214: encephalopathy, acute, infection-induced, susceptibility to, 9 (OMIM:618426)
- ITK: lymphoproliferative syndrome 1 (OMIM:613011)
- EIF4A3: Richieri Costa-Pereira syndrome (OMIM:268305)
- POT1: cerebroretinal microangiopathy with calcifications and cysts 3 (OMIM:620368)
- ERLIN1: hereditary spastic paraplegia 62 (OMIM:615681)
- TBC1D7: macrocephaly/megalencephaly syndrome, autosomal recessive (OMIM:248000)
- GSX2: diencephalic-mesencephalic junction dysplasia syndrome 2 (OMIM:618646)
- RPS6KC1: neurodevelopmental disorder with spasticity, thin corpus callosum, and decreased brain white matter (OMIM:621460)
- PHYKPL: phosphohydroxylysinuria (OMIM:615011)
- DAP3 (death associated protein 3): Perrault syndrome 7 (OMIM:621101)
- RSPO4: nonsyndromic congenital nail disorder 4 (OMIM:206800)
- EPB41: elliptocytosis 1 (OMIM:611804)
- GLRB: hyperekplexia 2 (OMIM:614619)
- GUCY2C: intestinal obstruction in the newborn due to guanylate cyclase 2C deficiency (OMIM:614665)
- PIGF (phosphatidylinositol glycan anchor biosynthesis class F): onychodystrophy, osteodystrophy, impaired intellectual development, and seizures syndrome (OMIM:619356)
- DAND5: visceral heterotaxy 13 (OMIM:621079)
- CLCF1: cold-induced sweating syndrome 2 (OMIM:610313)
- PDE10A: infantile-onset generalized dyskinesia with orofacial involvement (OMIM:616921)
- BBS10 (Bardet-Biedl syndrome 10): Bardet-Biedl syndrome 10 (OMIM:615987)
- ALDH6A1: methylmalonate semialdehyde dehydrogenase deficiency (OMIM:614105)
- OCLN: pseudo-TORCH syndrome 1 (OMIM:251290)
- ALG2 (ALG2 alpha-1,3/1,6-mannosyltransferase): congenital myasthenic syndrome 14 (OMIM:616228); congenital disorder of glycosylation, type Ii (OMIM:607906)
- PAH: phenylketonuria (OMIM:261600)
- CTNNB1: medulloblastoma (OMIM:155255)
- DUT: bone marrow failure and diabetes mellitus syndrome (OMIM:620044)
- TRIM2: Charcot-Marie-Tooth disease type 2R (OMIM:615490)
- COL9A1: Stickler syndrome, type 4 (OMIM:614134)
- CD247: immunodeficiency 25 (OMIM:610163)
- POLE: intrauterine growth retardation, metaphyseal dysplasia, adrenal hypoplasia congenita, genital anomalies, and immunodeficiency (OMIM:618336); facial dysmorphism-immunodeficiency-livedo-short stature syndrome (OMIM:615139)
- TTC8: retinitis pigmentosa 51 (OMIM:613464); Bardet-Biedl syndrome 8 (OMIM:615985)
- POLRMT (RNA polymerase mitochondrial): combined oxidative phosphorylation deficiency 55 (OMIM:619743)
- GLDC: glycine encephalopathy 1 (OMIM:605899)
- DHODH: postaxial acrofacial dysostosis (OMIM:263750)
- LRP4: Cenani-Lenz syndactyly syndrome (OMIM:212780); congenital myasthenic syndrome 17 (OMIM:616304); sclerosteosis 2 (OMIM:614305)
- F7: congenital factor VII deficiency (OMIM:227500)
- MDFIC: lymphatic malformation 12 (OMIM:620014)
- ALPK3: cardiomyopathy, familial hypertrophic 27 (OMIM:618052)
- LSS: cataract 44 (OMIM:616509); hypotrichosis 14 (OMIM:618275); alopecia-intellectual disability syndrome 4 (OMIM:618840)
- PIGT (phosphatidylinositol glycan anchor biosynthesis class T): multiple congenital anomalies-hypotonia-seizures syndrome 3 (OMIM:615398)
- ISCA1: multiple mitochondrial dysfunctions syndrome 5 (OMIM:617613)
- DLX5: split hand-foot malformation 1 with sensorineural hearing loss (OMIM:220600)
- SMPD1: Niemann-Pick disease type B (OMIM:607616); Niemann-Pick disease type A (OMIM:257200)
- ACE: renal tubular dysgenesis of genetic origin (OMIM:267430)
- PERP: erythrokeratodermia variabilis et progressiva 7 (OMIM:619209)
- SI: congenital sucrase-isomaltase deficiency (OMIM:222900)
- CEP112: spermatogenic failure 44 (OMIM:619044)
- MYL3: hypertrophic cardiomyopathy 8 (OMIM:608751)
- AP1B1: ichthyosiform erythroderma, corneal involvement, and hearing loss (OMIM:242150)
- IFT56: biliary, renal, neurologic, and skeletal syndrome (OMIM:619534)
- PYGM: glycogen storage disease V (OMIM:232600)
- RXYLT1: muscular dystrophy-dystroglycanopathy (congenital with brain and eye anomalies), type a, 10 (OMIM:615041)
- JAGN1: autosomal recessive severe congenital neutropenia due to JAGN1 deficiency (OMIM:616022)
- C8A: type I complement component 8 deficiency (OMIM:613790)
- SLC35B2: leukodystrophy, hypomyelinating, 26, with chondrodysplasia (OMIM:620269)
- TNF: immunodeficiency 127 (OMIM:620977)
- TM2D3: neurocardiorenal malformation syndrome (OMIM:621379)
- LPIN1: myoglobinuria, acute recurrent, autosomal recessive (OMIM:268200)
- EGFR: inflammatory skin and bowel disease, neonatal, 2 (OMIM:616069)
- OTOGL: autosomal recessive nonsyndromic hearing loss 84B (OMIM:614944)
- GHR: hypercholesterolemia, familial, 1 (OMIM:143890); Laron syndrome (OMIM:262500)
- IL37: inflammatory bowel disease (infantile ulcerative colitis) 31, autosomal recessive (OMIM:619398)
- OBSL1: 3M syndrome 2 (OMIM:612921)
- ADAMTS18: microcornea-myopic chorioretinal atrophy (OMIM:615458)
- TECPR2: hereditary spastic paraplegia 49 (OMIM:615031)
- KLF1: congenital dyserythropoietic anemia type IVb (OMIM:620969)
- NT5C3A (5'-nucleotidase, cytosolic IIIA): hemolytic anemia due to pyrimidine 5' nucleotidase deficiency (OMIM:266120)
- FCGR2A: cystic fibrosis (OMIM:219700)
- BMPR1B: acromesomelic dysplasia 3 (OMIM:609441)
- DNAJC19: 3-methylglutaconic aciduria type 5 (OMIM:610198)
- PCDH15: Usher syndrome type 1D (OMIM:601067); autosomal recessive nonsyndromic hearing loss 23 (OMIM:609533); Usher syndrome type 1F (OMIM:602083)
- CIB2: autosomal recessive nonsyndromic hearing loss 48 (OMIM:609439)
- SMARCD2: specific granule deficiency 2 (OMIM:617475)
- MYO1A: congenital diarrhea 15 (OMIM:621179)
- POGLUT1: autosomal recessive limb-girdle muscular dystrophy type 2R1 (OMIM:617232)
- MPZL2: hearing loss, autosomal recessive 111 (OMIM:618145)
- RRM1: progressive external ophthalmoplegia with mitochondrial dna deletions, autosomal recessive 6 (OMIM:620647)
- COX6B1: mitochondrial complex IV deficiency, nuclear type 7 (OMIM:619051); mitochondrial complex IV deficiency, nuclear type 1 (OMIM:220110)
- RC3H1: hemophagocytic lymphohistiocytosis, familial, 6 (OMIM:618998)
- DOCK6: Adams-Oliver syndrome 2 (OMIM:614219)
- ITGB3: Glanzmann thrombasthenia 2 (OMIM:619267)
- ECM1: lipoid proteinosis (OMIM:247100)
- SPINK5: Netherton syndrome (OMIM:256500)
- TXNRD2 (thioredoxin reductase 2): glucocorticoid deficiency 5 (OMIM:617825)
- GAA: glycogen storage disease II (OMIM:232300); Pompe disease, late-onset (OMIM:621314)
- COPB2 (coat protein complex I subunit beta 2): microcephaly 19, primary, autosomal recessive (OMIM:617800)
- AGL: glycogen storage disease III (OMIM:232400)
- REEP6: retinitis pigmentosa 77 (OMIM:617304)
- DUOX2: thyroid dyshormonogenesis 6 (OMIM:607200)
- SLC6A19: Hartnup disease (OMIM:234500)
- TRAPPC10: neurodevelopmental disorder with microcephaly, short stature, and speech delay (OMIM:620027)
- MFSD8 (major facilitator superfamily domain containing 8): neuronal ceroid lipofuscinosis 7 (OMIM:610951); macular dystrophy with central cone involvement (OMIM:616170)
- OTOF: autosomal recessive nonsyndromic hearing loss 9 (OMIM:601071)
- SPOUT1: neurodevelopmental disorder with poor growth, seizures, and brain abnormalities (OMIM:621154)
- DNAH7: ciliary dyskinesia, primary, 50 (OMIM:620356)
- LIPH: hypotrichosis 7 (OMIM:604379)
- LAMC3 (laminin subunit gamma 3): occipital pachygyria and polymicrogyria (OMIM:614115)
- STIL: microcephaly 7, primary, autosomal recessive (OMIM:612703)
- UBE4A: neurodevelopmental disorder with hypotonia and gross motor and speech delay (OMIM:619639)
- MINPP1: pontocerebellar hypoplasia, type 16 (OMIM:619527)
- TBCE: hypoparathyroidism-retardation-dysmorphism syndrome (OMIM:241410); autosomal recessive Kenny-Caffey syndrome (OMIM:244460); encephalopathy, progressive, with amyotrophy and optic atrophy (OMIM:617207)
- COL1A2 (collagen type I alpha 2 chain): Ehlers-Danlos syndrome, cardiac valvular type (OMIM:225320)
- SHOX: Langer mesomelic dysplasia (OMIM:249700)
- MAPT: progressive supranuclear palsy-parkinsonism syndrome (OMIM:260540)
- TERB1: spermatogenic failure 60 (OMIM:619646)
- DCPS: Al-Raqad syndrome (OMIM:616459)
- SETX: spinocerebellar ataxia, autosomal recessive, with axonal neuropathy 2 (OMIM:606002)
- ZNF808: pancreatic agenesis 3 (OMIM:620991)
- FOCAD: liver disease, severe congenital (OMIM:619991)
- CNTN1: Compton-North congenital myopathy (OMIM:612540)
- RBM8A: thrombocytopenia-absent radius syndrome (OMIM:274000)
- PRKRA: dystonia 16 (OMIM:612067)
- DNM2: fetal akinesia-cerebral and retinal hemorrhage syndrome (OMIM:615368)
- C3orf52: hypotrichosis 15 (OMIM:620177)
- NCAPG2: Khan-Khan-Katsanis syndrome (OMIM:618460)
- SLC6A9: atypical glycine encephalopathy (OMIM:617301)
- POPDC2 (popeye domain cAMP effector 2): Cardiac Conduction Disease with or without Dilated Cardiomyopathy 2 (OMIM:621367)
- GATM: AGAT deficiency (OMIM:612718)
- TAPT1: complex lethal osteochondrodysplasia (OMIM:616897)
- TRAK1: developmental and epileptic encephalopathy, 68 (OMIM:618201)
- EPCAM (epithelial cell adhesion molecule): congenital diarrhea 5 with tufting enteropathy (OMIM:613217)
- FSHB: hypogonadotropic hypogonadism 24 without anosmia (OMIM:229070)
- NDUFAF5: mitochondrial complex I deficiency, nuclear type 16 (OMIM:618238)
- CYP21A2: classic congenital adrenal hyperplasia due to 21-hydroxylase deficiency (OMIM:201910)
- ANO6: Scott syndrome (OMIM:262890)
- PRPH: amyotrophic lateral sclerosis type 1 (OMIM:105400)
- LIG1: immunodeficiency 96 (OMIM:619774)
- ADA: severe combined immunodeficiency, autosomal recessive, T cell-negative, B cell-negative, NK cell-negative, due to adenosine deaminase deficiency (OMIM:102700)
- IL1R1: chronic recurrent multifocal osteomyelitis 3 (OMIM:259680)
- HROB: Ovarian Dysgenesis 11 (OMIM:620897)
- SNORD118: leukoencephalopathy with calcifications and cysts (OMIM:614561)
- TRMT10C: combined oxidative phosphorylation defect type 30 (OMIM:616974)
- BRIP1: Fanconi anemia complementation group J (OMIM:609054)
- SNAPIN: neurodevelopmental disorder with structural brain abnormalities and craniofacial abnormalities (OMIM:621393)
- KRT74 (keratin 74): ectodermal dysplasia 7, hair/nail type (OMIM:614929)
- STAB1: isolated hyperferritinemia (OMIM:620729)
- MRPS28: combined oxidative phosphorylation deficiency 47 (OMIM:618958)
- PDE6H: achromatopsia 6 (OMIM:610024)
- NTRK1: hereditary sensory and autonomic neuropathy type 4 (OMIM:256800)
- FANCA: Fanconi anemia complementation group A (OMIM:227650)
- GRXCR1: autosomal recessive nonsyndromic hearing loss 25 (OMIM:613285)
- TSEN34: pontocerebellar hypoplasia type 2C (OMIM:612390)
- KREMEN1: ectodermal dysplasia 13, hair/tooth type (OMIM:617392)
- NDST1: intellectual developmental disorder, autosomal recessive 46 (OMIM:616116)
- CYP26C1: focal facial dermal dysplasia type IV (OMIM:614974)
- FITM2: Siddiqi syndrome (OMIM:618635)
- RAC2: immunodeficiency 73c with defective neutrophil chemotaxis and hypogammaglobulinemia (OMIM:618987)
- LEP: obesity due to congenital leptin deficiency (OMIM:614962)
- DNAJC21: bone marrow failure syndrome 3 (OMIM:617052); Shwachman-Diamond syndrome 1 (OMIM:260400)
- ZMYND15: spermatogenic failure 14 (OMIM:615842)
- GABBR1: neurodevelopmental disorder with language delay and variable cognitive abnormalities (OMIM:620502)
- SLC51B (SLC51 subunit beta): bile acid malabsorption, primary, 2 (OMIM:619481)
- WFS1: Wolfram syndrome 1 (OMIM:222300)
- TPMT: poor metabolism of thiopurines 1 (OMIM:610460)
- DNAH10: spermatogenic failure 56 (OMIM:619515)
- DBH: orthostatic hypotension 1 (OMIM:223360)
- ORC1 (origin recognition complex subunit 1): Meier-Gorlin syndrome 1 (OMIM:224690)
- PSMC1: neurodevelopmental disorder with poor growth, spastic tetraplegia, and hearing loss (OMIM:620071)
- TDP2: spinocerebellar ataxia, autosomal recessive 23 (OMIM:616949)
- CCDC39: primary ciliary dyskinesia 14 (OMIM:613807)
- DRAM2: cone-rod dystrophy 21 (OMIM:616502)
- BNIP1: spondyloepiphyseal dysplasia, Holling type (OMIM:621345)
- OPA1: mitochondrial DNA depletion syndrome 14B (cardioencephalomyopathic type) (OMIM:616896); Behr syndrome (OMIM:210000)
- NADK2: progressive encephalopathy with leukodystrophy due to DECR deficiency (OMIM:616034)
- DNAAF19: primary ciliary dyskinesia 17 (OMIM:614679)
- TTI2 (TELO2 interacting protein 2): intellectual developmental disorder, autosomal recessive 39 (OMIM:615541)
- CFHR1: hemolytic uremic syndrome, atypical, susceptibility to, 1 (OMIM:235400)
- EML1: band heterotopia of brain (OMIM:600348)
- CHRNG: lethal multiple pterygium syndrome (OMIM:253290); autosomal recessive multiple pterygium syndrome (OMIM:265000)
- ABCB1: ENCEPHALOPATHY, ACUTE TRANSIENT (OMIM:620950)
- OTUD7A (OTU deubiquitinase 7A): neurodevelopmental disorder with hypotonia and seizures (OMIM:620790)
- ZAP70: autoimmune disease, multisystem, infantile-onset, 2 (OMIM:617006); combined immunodeficiency due to ZAP70 deficiency (OMIM:269840)
- PINK1: autosomal recessive early-onset Parkinson disease 6 (OMIM:605909)
